Organism: Homo sapiens
Source: ChEA3 tissue library, breast
Content: genes co-expressed with the factor in samples of this tissue

Co-expressed genes (300):
MFAP3, SMARCAD1, HCFC2, FASTKD2, FKTN, FBXO38, RANBP6, ELMOD2, ZNF227, ZNF770, ATAD1, SMAD5, LTN1, SLC38A2, BBS10, SPTLC1, WASHC4, DCUN1D4, SKIC3, TRAPPC11, RYK, ZBTB6, NCKAP1, PIK3R4, TBC1D19,
C5orf24, ZNF189, SLC25A46, ELP1, ULBP3, ETF1, CDC50A, ZNF146, SAMTOR, SUCLA2, LIG4, FASTKD3, ZNF510, ASCC3, AC084219.2, ATR, BIVM-ERCC5, CHM, RC3H2, DNAJC13, FBXO28, STXBP5, DHX15, ZFYVE9, GOPC,
GFM2, FSBP, ICE1, CUL5, PARG, SLC30A6, RTTN, TMED7, CCDC134, ZNF322, TRUB1, CAMSAP2, ZNF484, SOCS6, MBLAC2, G3BP1, HEATR1, UBA6, ITGAV, ZNF260, ETAA1, MTMR6, ANKRD13C, ABCE1, TRIP12,
MIER3, TNPO1, EDEM3, AC115115.4, USO1, AFF4, UHMK1, ZMPSTE24, ZNF180, AASDHPPT, ACTR8, PPP4R1, MIB1, DNAJB14, TIGD2, ZZZ3, PI4K2B, CMTR2, TMEM184C, TPM3P6, IPO7, LARP4, RPRD1A, TRPC1, TRAPPC8,
PKN2, DESI2, TJP2, XRCC5, MATR3, OR2C3, ERCC6, ZNF658, NEK7, OBI1, LRRC40, MSANTD4, PANK3, TBC1D23, SPCS3, API5, SGMS2, PDS5A, MAP3K7, LMBRD2, RBM45, CHUK, RB1, RARS1, MIOS,
SPRTN, STT3B, PTPN13, TM9SF3, TMX3, NUP58, SMARCA5, EFR3A, CTD-3162L10.5, UBR1, DHX9, NUP133, SLC30A9, MAN2A1, CUL2, SOCS4, MET, SLC35F5, HS2ST1, FBXO30, RPE65, ZMYM1, TASOR, DMXL1, EFCAB7,
ADSS2, BBS7, RCBTB1, RLIM, SLC35B3, GALNT1, IQGAP1, ZBED8, CD2AP, RP11-474D14.2, PIGN, SLC22A15, YTHDC2, ECPAS, WDCP, CARNMT1, DHX32, PRKCI, SLC71A1, MTX3, SCAMP1, ITCH, RP11-456N14.6, SLC30A1, EXOC6B,
COPB1, ALCAM, NOC3L, ALS2, ZBTB5, TMEM237, TWF1, ZNF304, UBE3C, ZBTB11, RECQL, MARCHF7, SLC39A10, LRPPRC, ZNF658B, MANEA, TMEM117, ZBTB41, AQR, KIF5B, RAD17, MRPL19, CUL3, DNAJC3, PPP4R2,
ADGRA3, TMX2P1, SGPP1, ACSL3, SNX14, ZNF614, XPR1, ENTPD7, APC, GNPDA2, ZMYM4, RPL7P34, PAFAH1B1, FZD6, UBQLN1, NDFIP2, OSGEPL1, FBXO34, ITGB1, NIPA2, PIKFYVE, AJUBA, MYO1B, EFL1, LANCL1,
FAM199X, ZNF35, UBE2FP3, FPGT, BORA, C5orf15, EXOC1, HK2P1, RWDD4, FNDC3A, RBM12, PTPN11, SLC16A6P1, ADAM9, MINPP1, ATP11B, CAPNS2, RP11-384B12.2, UTP15, WWC2, FBXW11, SLC30A5, RP11-453E17.3, NUDT12, MIPEP,
EPRS1, UBR3, OR1J1, RBM27, EXOC8, NFXL1, ZBTB1, RAPGEF6, RANBP2, ADH5, FDPSP6, CANX, METTL13, NCBP1, IARS1, BTBD1, POGLUT2, AL022067.1, UNC50, RP11-308N19.5, OR52Z1, COX6CP2, HROB, BMS1P21, NAP1L5,
C11orf42, G3BP2, HDX, NSUN2, MT1JP, OR10J1, TFB2M, HNRNPCP7, RP11-27I1.4, PLOD2, ZUP1, HMGCR, KCTD8, OR2AT2P, MTCO2P6, SELENOI, CHSY3, OR13C7, FAF2, GAPDHP34, C8orf58, MMADHC, NDC1, TXNRD3, CHIC1

Transcription factor: ZNF112 (zinc finger protein 112)
